cd247
Homo sapiens, Harmonizome dataset GeneRIF Biological Term Annotations

CD247 molecule. The protein encoded by this gene is T-cell receptor zeta, which together with T-cell receptor alpha/beta and gamma/delta heterodimers, and with CD3-gamma, -delta and -epsilon, forms the T-cell receptor-CD3 complex. The zeta chain plays an important role in coupling antigen recognition to several intracellular signal-transduction pathways. Low expression of the antigen results in impaired immune response. Two alternatively spliced transcript variants encoding distinct isoforms have been found for this gene. [provided by RefSeq, Jul 2008] (NCBI Entrez Gene Database, 919)

Set type: biological term
Association: gene-biological term associations from literature-supported statements describing functions of genes
Measurement: association by literature curation

Genes (2):
CD247, SHC1
